anterograde dendritic transport of neurotransmitter receptor complex
Canis lupus familiaris, Gene Ontology annotations

The directed movement of a neurotransmitter receptor complex along microtubules in nerve cell dendrites towards the postsynapse.

Identifier: GO:0098971
Parent terms: is a receptor localization to synapse; is a anterograde dendritic transport
Aspect: biological process
Evidence codes: IBA biological aspect of ancestor; IEA electronic annotation

Genes annotated directly (4):
- KIF17 (kinesin family member 17): involved in, IBA
- KIF5B (kinesin family member 5B): involved in, IBA
- KIF3B (kinesin family member 3B): involved in, IEA
- KIFAP3 (kinesin associated protein 3): involved in, IEA
